antennal mechanosensory and motor center B1 projection neuron
Drosophila melanogaster, Alliance of Genome Resources curated wild-type expression

Projection neuron whose cell body is located at the lateral side of the posterior antennal lobe (Matsuo et al., 2016). The primary neurite projects medially and makes a steep turn ventrally to form two branches at the dorsal side of the antennal mechanosensory and motor center (AMMC) (Matsuo et al., 2016). The ventrolateral branch forms postsynaptic terminals in the AMMC zone B (Matsuo et al., 2016). The dorsal branch bifurcates in the ipsilateral epaulette, projecting above the esophagus, to form presynaptic terminals both the ipsilateral and the contralateral wedge (Matsuo et al., 2016). These neurons are activated by an acoustic stimuli and two subtypes can be recognized, AMMC-B1a and AMMC-B1b, which differ with respect to JO neuron connectivity and auditory response. The former responds to 100 Hz stimuli and the latter responds to 100 and 300 Hz stimuli (Lai et al., 2012). They preferentially respond to male pulse, rather than sine, song (Baker et al., 2022). There are around 10 of these neurons per hemisphere and they receive substantial synaptic input from zone B Johnston organ neurons (Kim et al., 2020). It is part of the olfactory lPN (ALl1) lineage (Vaughan et al., 2014).

Identifier: FBbt:00110120
Synonyms: AMMC-B1; AMMC-B1 neuron; AMMC-B1 PN; aPN1a,b neuron
Parent terms: is a supraesophageal ganglion neuron; is a fruitless expressing neuron; is a adult ALl1 lineage neuron; is a adult mechanosensory projection neuron; is a antennal mechanosensory and motor center B projection neuron; is a auditory system neuron
Child terms with annotated genes: antennal mechanosensory and motor center B1a projection neuron (2)

Genes expressed here (2):
- CG7707 (uncharacterized protein): (adult stage, in situ reporter) PMID:26762251
- Rcd-1r (Rcd-1 related): (adult stage, in situ reporter) PMID:26762251

Further genes annotated to more specific terms (2):
Mmp2 path
